microRNA set: Immune system diseases
Species: Homo sapiens
Database: miEAA, MNDR precursor

microRNAs (11):
- hsa-mir-15a
- hsa-mir-101-1
- hsa-mir-9-1
- hsa-mir-18a
- hsa-mir-126
- hsa-mir-17
- hsa-mir-21
- hsa-mir-31
- hsa-let-7i
- hsa-mir-155
- hsa-mir-146a
